# paranoid schizophrenia

Organism: Xenopus laevis
Source: Alliance of Genome Resources disease annotations
Evidence codes: IEA electronic annotation

A schizophrenia characterized by delusions or auditory hallucinations of persecution or being plotted against without thought disorder, disorganized behavior, or affective flattening.

Associated genes (4):
- pax6.S (paired box 6 S homeolog): implicated via orthology, IEA based on PAX6 (Hsa)
- hspa1a.S (heat shock protein family A (Hsp70) member 1A S homeolog): implicated via orthology, IEA based on HSPA1A (Hsa)
- pax6.L (paired box 6 L homeolog): implicated via orthology, IEA based on PAX6 (Hsa)
- hspa1a.L (heat shock protein family A (Hsp70) member 1A L homeolog): implicated via orthology, IEA based on HSPA1A (Hsa)

Identifier: DOID:1229
Synonyms: chronic paranoid schizophrenia; paranoid schizophrenias; paranoid type schizophrenia; paranoid type schizophrenia subchronic state; paraphrenia - late; paraphrenic schizophrenia
Parent terms: is a schizophrenia
